Organism: Homo sapiens
Source: DSigDB
Evidence: approved drug, ChEMBL activity

Targets (1):
- MBNL1 (muscleblind like splicing regulator 1): Potency 19952.6 nM

Compound: azelaic acid
